Relations of Homo sapiens DLST in curated interaction databases, through Pathway Commons

DLST interacts with A2M (IntAct) [PMID 17174955]; AARS2 (IntAct/BioGRID) [PMID 29128334, 34079125]; ACAD9 (BioGRID) [PMID 32877691]; ACAT1 (IntAct/BioGRID) [PMID 29128334]; ACBD3 (IntAct) [PMID 23572552]; ACIN1 (IntAct/BioGRID) [PMID 29128334]; ACOT9 (IntAct/BioGRID) [PMID 29128334]; ACTB (IntAct) [PMID 17174955]; ACTC1 (BioGRID) [PMID 30890647]; ACTL6A (IntAct/BioGRID) [PMID 29128334]; AHCY (IntAct) [PMID 28877994]; AIFM1 (IntAct/BioGRID) [PMID 29568061]; AKAP17A (IntAct/BioGRID) [PMID 29128334]; ALPP (IntAct) [PMID 17174955]; ANXA2 (IntAct/BioGRID) [PMID 29128334]; AP3D1 (IntAct/BioGRID) [PMID 29128334]; APOD (IntAct) [PMID 17174955]; ARHGEF28 (IntAct) [PMID 32814053]; ARIH2 (IntAct/BioGRID/HPRD) [PMID 16169070]; ARL8B (IntAct) [PMID 17174955]; ASAH1 (IntAct) [PMID 17174955]; ASH2L (BioGRID) [PMID 31076518]; ATAD3A (IntAct/BioGRID) [PMID 29128334]; ATAD3C (IntAct/BioGRID) [PMID 29128334]; ATP2A1 (IntAct/BioGRID) [PMID 29128334].
DLST interacts with ATP5F1A (IntAct) [PMID 17174955]; ATP5F1B (IntAct/BioGRID) [PMID 17174955, 22939629, 28892042]; ATP5F1C (IntAct/BioGRID) [PMID 29128334]; ATP5PB (BioGRID) [PMID 31536960]; ATP5PO (IntAct/BioGRID) [PMID 29128334, 31536960]; ATP6V0D1 (IntAct) [PMID 17174955]; ATP6V1A (IntAct) [PMID 17174955]; ATP6V1B2 (IntAct) [PMID 17174955]; ATXN3 (BioGRID) [PMID 30455355]; AUH (BioGRID) [PMID 32877691]; AURKAIP1 (IntAct/BioGRID) [PMID 29568061]; AZU1 (IntAct) [PMID 17174955]; BAG2 (IntAct/BioGRID) [PMID 29128334]; BIRC3 (BioGRID) [PMID 30948266]; BMI1 (IntAct) [PMID 34316702]; BOLA2 (IntAct/BioGRID) [PMID 29128334]; BOLA2B (IntAct/BioGRID) [PMID 29128334]; BPTF (IntAct/BioGRID) [PMID 29128334]; BRD7 (IntAct/BioGRID) [PMID 29128334]; BTF3 (BioGRID) [PMID 33644029]; C11orf65 (IntAct) [PMID 32814053]; C1QBP (IntAct/BioGRID) [PMID 28892042, 32877691]; C1orf216 (IntAct) [PMID 32814053]; C6orf58 (IntAct) [PMID 32814053]; C8orf82 (BioGRID) [PMID 32877691].
DLST interacts with C9orf78 (BioGRID) [PMID 35241646]; CAAP1 (IntAct/BioGRID) [PMID 29128334]; CALM1 (IntAct/BioGRID) [PMID 29128334]; CALM2 (IntAct/BioGRID) [PMID 29128334]; CALM3 (IntAct/BioGRID) [PMID 29128334]; CAMTA2 (IntAct) [PMID 32814053]; CANX (IntAct/BioGRID) [PMID 29128334]; CAPN6 (IntAct) [PMID 17174955]; CAPZA1 (BioGRID) [PMID 35831314]; CAPZA2 (IntAct/BioGRID) [PMID 29128334, 35831314]; CAPZB (BioGRID) [PMID 35271311, 35831314]; CCDC80 (IntAct/BioGRID) [PMID 29128334]; CCDC86 (IntAct/BioGRID/HPRD) [PMID 16169070]; CCDC90B (BioGRID) [PMID 32877691]; CCT2 (IntAct/BioGRID) [PMID 29128334]; CCT7 (IntAct/BioGRID) [PMID 29128334, 31536960]; CDK1 (IntAct/BioGRID) [PMID 29128334]; CDK7 (BioGRID) [PMID 36042349]; CEBPB (BioGRID) [PMID 35831314]; CEP135 (IntAct) [PMID 35709258]; CEP152 (IntAct) [PMID 35709258]; CEP192 (IntAct) [PMID 35709258]; CFTR (IntAct/BioGRID) [PMID 26618866, 36012204]; CGN (IntAct/BioGRID) [PMID 29128334]; CHCHD1 (BioGRID) [PMID 32877691].
DLST interacts with CHCHD3 (IntAct/BioGRID) [PMID 29128334]; CHMP2A (IntAct/BioGRID) [PMID 29128334]; CHMP4B (IntAct/BioGRID) [PMID 29128334]; CHORDC1 (IntAct/BioGRID) [PMID 29128334]; CHTOP (IntAct/BioGRID) [PMID 29128334]; CKAP4 (IntAct/BioGRID) [PMID 29128334]; CKAP5 (BioGRID) [PMID 35831314]; CKB (IntAct/BioGRID) [PMID 29128334]; CKMT1A (IntAct) [PMID 17174955]; CKMT1B (IntAct) [PMID 17174955]; CLPB (BioGRID) [PMID 32877691]; CLPP (BioGRID) [PMID 32628020]; CLTC (BioGRID) [PMID 35831314]; CLU (IntAct) [PMID 31413325]; CLUH (BioGRID) [PMID 35831314]; CNOT3 (IntAct) [PMID 32814053]; COPZ1 (IntAct/BioGRID) [PMID 29128334]; CORO1C (IntAct/BioGRID) [PMID 29128334]; COX14 (IntAct/BioGRID) [PMID 29568061]; COX15 (BioGRID) [PMID 32877691]; COX4I1 (IntAct/BioGRID) [PMID 29568061, 34079125]; CRELD2 (IntAct) [PMID 32814053]; CRNKL1 (IntAct/BioGRID) [PMID 29128334]; CRYZ (BioGRID) [PMID 32877691]; CS (BioGRID) [PMID 32877691, 34079125].
DLST interacts with CTPS2 (BioGRID) [PMID 35831314]; CTSG (IntAct) [PMID 17174955]; CTSL (BioGRID) [PMID 34709727]; CTTN (IntAct) [PMID 28877994]; CWC15 (IntAct/BioGRID) [PMID 29128334]; CYLD (BioGRID) [PMID 31067453]; CYP11A1 (IntAct) [PMID 17174955]; CYP19A1 (IntAct) [PMID 17174955]; DARS1 (IntAct/BioGRID) [PMID 29128334]; DBN1 (IntAct/BioGRID) [PMID 29128334]; DBT (BioGRID) [PMID 26344197]; DDOST (IntAct) [PMID 17174955]; DDX21 (IntAct/BioGRID) [PMID 29128334]; DDX23 (IntAct/BioGRID) [PMID 29128334]; DDX24 (BioGRID) [PMID 35864588]; DDX28 (IntAct/BioGRID) [PMID 28892042, 32877691]; DES (IntAct/BioGRID) [PMID 29128334]; DHX30 (BioGRID) [PMID 32877691]; DHX8 (IntAct/BioGRID) [PMID 29128334]; DIABLO (BioGRID) [PMID 32877691]; DKC1 (IntAct/BioGRID) [PMID 29128334]; DLAT (IntAct/BioGRID) [PMID 26344197, 28892042, 29128334]; DLD (IntAct/BioGRID) [PMID 26186194, 26344197, 28514442, 28892042, 33961781, 35831314]; DLG5 (IntAct/BioGRID/HPRD) [PMID 16169070]; DNAJA3 (BioGRID) [PMID 33957083].
DLST interacts with DNAJC15 (BioGRID) [PMID 33957083]; DNAJC19 (BioGRID) [PMID 33957083]; DNAJC28 (BioGRID) [PMID 33957083]; DNAJC30 (BioGRID) [PMID 33957083]; DNAJC4 (BioGRID) [PMID 33957083]; DNAJC7 (BioGRID) [PMID 33957083]; DNASE1L1 (IntAct) [PMID 32814053]; DNM1L (IntAct) [PMID 30914652]; DOT1L (BioGRID) [PMID 35850772]; DRC7 (IntAct) [PMID 32814053]; DSG2 (IntAct/BioGRID) [PMID 29128334]; DSP (IntAct/BioGRID) [PMID 29128334]; DTX3 (BioGRID) [PMID 33403043]; DUSP13A (BioGRID) [PMID 27432908]; DUSP13B (BioGRID) [PMID 27432908]; DYNC1H1 (IntAct/BioGRID) [PMID 29128334, 35831314]; DYNC1LI1 (BioGRID) [PMID 35831314]; DYNC1LI2 (BioGRID) [PMID 35831314]; DYRK2 (BioGRID) [PMID 19287380]; E2F4 (BioGRID) [PMID 35253629]; EEF1D (IntAct/BioGRID) [PMID 29128334]; EEF1G (IntAct/BioGRID) [PMID 29128334]; EEF2 (IntAct/BioGRID) [PMID 29128334]; EGFL8 (IntAct) [PMID 32814053]; EIF2AK2 (IntAct/BioGRID) [PMID 29128334].
DLST interacts with EIF4A3 (IntAct/BioGRID) [PMID 29128334]; EIF4G1 (IntAct/BioGRID) [PMID 29128334]; EIF5A (IntAct/BioGRID) [PMID 29128334]; ELOA (BioGRID) [PMID 35831314]; EMD (IntAct/BioGRID) [PMID 29128334]; ENO3 (IntAct/BioGRID) [PMID 29128334]; EPCAM (IntAct) [PMID 32814053]; EPRS1 (IntAct/BioGRID) [PMID 29128334]; ERAL1 (IntAct) [PMID 28892042]; ERC1 (BioGRID) [PMID 35831314]; ESR2 (BioGRID) [PMID 29509190]; ETFB (IntAct/BioGRID) [PMID 29128334]; EVA1B (IntAct) [PMID 32814053]; EXD2 (BioGRID) [PMID 32877691]; EZH2 (BioGRID) [PMID 36517590]; FAHD2A (IntAct) [PMID 32814053]; FANCD2 (BioGRID) [PMID 31180492]; FASN (IntAct/BioGRID) [PMID 29128334]; FASTKD2 (IntAct/BioGRID) [PMID 28892042, 32877691]; FASTKD3 (IntAct/BioGRID) [PMID 20869947, 32877691]; FASTKD5 (BioGRID) [PMID 32877691]; FBL (IntAct/BioGRID) [PMID 29128334]; FBXO43 (BioGRID) [PMID 34645483]; FGFR3 (IntAct/BioGRID) [PMID 35384245]; FHIP1A (IntAct) [PMID 34882091].
DLST interacts with FHIP1B (IntAct) [PMID 34882091]; FHIP2A (IntAct) [PMID 34882091]; FHIP2B (IntAct) [PMID 34882091]; FLII (IntAct/BioGRID/HPRD) [PMID 16169070]; FLOT1 (IntAct/BioGRID) [PMID 29128334]; FLOT2 (IntAct/BioGRID) [PMID 29128334]; FMR1 (IntAct/BioGRID) [PMID 29128334]; FNDC3A (BioGRID) [PMID 32963011]; FSCN1 (IntAct/BioGRID) [PMID 29128334]; FUT2 (IntAct) [PMID 32814053]; GABARAPL2 (IntAct) [PMID 20562859]; GAPDH (IntAct) [PMID 17174955]; GAR1 (IntAct/BioGRID) [PMID 29128334]; GART (IntAct/BioGRID) [PMID 29128334]; GATD3 (BioGRID) [PMID 32877691]; GBA1 (IntAct) [PMID 17174955]; GCDH (IntAct) [PMID 28062662]; GFM1 (BioGRID) [PMID 32877691]; GFM2 (BioGRID) [PMID 32877691]; GJA5 (IntAct) [PMID 32814053]; GJB1 (BioGRID) [PMID 30737405]; GLB1 (IntAct) [PMID 17174955]; GNAO1 (IntAct) [PMID 32814053]; GNL3 (IntAct/BioGRID) [PMID 29128334]; GPATCH4 (IntAct) [PMID 29128334].
DLST interacts with GRB2 (IntAct) [PMID 12577067]; GRIK1 (IntAct) [PMID 35914814]; GRK5 (BioGRID) [PMID 22952844]; GRSF1 (BioGRID) [PMID 29395067, 32877691]; GSN (IntAct/BioGRID) [PMID 29128334]; GSPT1 (BioGRID) [PMID 35831314]; GSTP1 (IntAct/BioGRID) [PMID 29128334]; GUSB (IntAct) [PMID 17174955]; H1-0 (IntAct/BioGRID) [PMID 29128334]; H1-10 (IntAct/BioGRID) [PMID 29128334]; H2AC4 (IntAct/BioGRID) [PMID 29128334]; H2AC7 (IntAct/BioGRID) [PMID 29128334]; H2AC8 (IntAct/BioGRID) [PMID 29128334]; H2AZ2 (IntAct/BioGRID) [PMID 29128334]; HADHA (IntAct) [PMID 28892042]; HBA1 (IntAct/BioGRID) [PMID 29128334]; HBA2 (IntAct/BioGRID) [PMID 29128334]; HDAC6 (IntAct/BioGRID) [PMID 26496610, 35676659]; HINT2 (BioGRID) [PMID 32877691]; HLA-A (IntAct/BioGRID) [PMID 29128334]; HLA-DRB3 (IntAct) [PMID 32814053]; HMGA2 (IntAct/BioGRID) [PMID 29128334]; HNF4A (BIND) [PMID 14988562]; HNRNPA1L2 (IntAct/BioGRID) [PMID 29128334]; HNRNPH1 (BioGRID) [PMID 26760575].
DLST interacts with HNRNPH3 (IntAct/BioGRID) [PMID 29128334]; HP1BP3 (IntAct/BioGRID) [PMID 29128334]; HPS5 (IntAct/BioGRID) [PMID 29128334]; HSCB (BioGRID) [PMID 33957083]; HSD17B10 (IntAct/BioGRID) [PMID 29128334]; HSD17B4 (IntAct/BioGRID) [PMID 29128334]; HSD3B1 (IntAct) [PMID 32814053]; HSDL2 (IntAct/BioGRID) [PMID 29128334]; HSP90AA4P (IntAct) [PMID 29128334]; HSP90AA5P (IntAct) [PMID 29128334]; HSP90AB3P (IntAct) [PMID 29128334]; HSP90B1 (IntAct/BioGRID) [PMID 29128334]; HSPA5 (IntAct/BioGRID) [PMID 17174955, 28892042, 36042349]; HSPA8 (BioGRID) [PMID 32687490]; HSPA9 (IntAct/BioGRID) [PMID 28892042, 33957083]; HSPB1 (IntAct/BioGRID) [PMID 29128334]; HSPD1 (IntAct/BioGRID) [PMID 17174955, 28892042, 29568061]; HTT (IntAct) [PMID 32814053]; HUNK (IntAct) [PMID 35914814]; HUWE1 (IntAct) [PMID 32814053]; HYOU1 (IntAct/BioGRID) [PMID 29128334]; IDH1 (IntAct) [PMID 32814053]; IKBKE (IntAct) [PMID 17353931]; ILF2 (IntAct/BioGRID) [PMID 29128334]; IMMP1L (IntAct/BioGRID) [PMID 31617661].
DLST interacts with IMMP2L (IntAct/BioGRID) [PMID 31617661]; IMMT (IntAct/BioGRID) [PMID 29128334]; IMPDH1 (BioGRID) [PMID 35831314]; IMPDH2 (IntAct/BioGRID) [PMID 29128334]; INA (IntAct/BioGRID) [PMID 29128334]; IQCN (IntAct) [PMID 32814053]; IQGAP1 (BioGRID) [PMID 35831314]; IRF9 (HPRD) [PMID 16169070]; ISY1 (IntAct) [PMID 32814053]; ITFG1 (BioGRID) [PMID 25437307]; JUN (IntAct) [PMID 25609649]; KDM4C (IntAct/BioGRID) [PMID 24981860]; KGD4 (BioGRID) [PMID 33961781]; KIF14 (BioGRID) [PMID 31586073]; KIF5B (IntAct/BioGRID) [PMID 29128334]; KLRC1 (IntAct) [PMID 32814053]; KNOP1 (IntAct/BioGRID) [PMID 29128334]; KPNB1 (IntAct/BioGRID) [PMID 29128334]; LBR (IntAct/BioGRID) [PMID 29128334]; LDHB (IntAct/BioGRID) [PMID 29128334]; LGALS1 (IntAct) [PMID 32814053]; LGALS8 (IntAct) [PMID 32814053]; LMNA (IntAct/BioGRID) [PMID 29128334]; LMNB1 (IntAct/BioGRID) [PMID 29128334]; LMNB2 (IntAct/BioGRID) [PMID 29128334].
DLST interacts with LONP1 (BioGRID) [PMID 32877691]; LRPPRC (IntAct/BioGRID) [PMID 28892042, 32877691]; LRRK2 (IntAct) [PMID 31046837]; LTK (IntAct/BioGRID) [PMID 35384245]; LUC7L (IntAct/BioGRID) [PMID 29128334]; MACROH2A1 (IntAct/BioGRID) [PMID 29128334]; MACROH2A2 (IntAct/BioGRID) [PMID 29128334]; MAGEA2 (IntAct) [PMID 32814053]; MAGEA2B (IntAct) [PMID 32814053]; MAGED2 (IntAct/BioGRID) [PMID 29128334]; MALSU1 (IntAct) [PMID 28892042]; MAOA (IntAct) [PMID 17174955]; MAPT (IntAct) [PMID 26402096]; MARS1 (IntAct/BioGRID) [PMID 29128334]; MAVS (IntAct) [PMID 32814053]; MCAT (IntAct) [PMID 28892042]; MCM3 (IntAct/BioGRID) [PMID 29128334]; MCU (BioGRID) [PMID 32877691]; MCUB (BioGRID) [PMID 32877691]; MCUR1 (BioGRID) [PMID 32877691]; MDC1 (IntAct/BioGRID) [PMID 29128334]; MDH2 (IntAct/BioGRID) [PMID 29128334, 32877691]; MEN1 (BioGRID) [PMID 35850772]; METTL15 (BioGRID) [PMID 32877691]; METTL17 (BioGRID) [PMID 32877691].
DLST interacts with MFF (IntAct) [PMID 29128334]; MGST3 (IntAct) [PMID 29568061]; MICALL2 (BioGRID) [PMID 36307841]; MIEF1 (IntAct) [PMID 28892042]; MLEC (IntAct/BioGRID) [PMID 29128334]; MMAB (IntAct) [PMID 32814053]; MOBP (IntAct/BioGRID) [PMID 30021884]; MPO (IntAct) [PMID 17174955]; MRM1 (BioGRID) [PMID 29568061]; MRM3 (IntAct) [PMID 28892042]; MRPL11 (BioGRID) [PMID 32877691]; MRPL12 (IntAct/BioGRID) [PMID 29128334]; MRPL15 (BioGRID) [PMID 22939629]; MRPL2 (IntAct/BioGRID) [PMID 29128334]; MRPL39 (BioGRID) [PMID 22939629]; MRPL40 (BioGRID) [PMID 22939629]; MRPL49 (IntAct/BioGRID) [PMID 22939629, 29128334]; MRPL58 (BioGRID) [PMID 32877691]; MRPS11 (IntAct/BioGRID) [PMID 29128334]; MRPS12 (BioGRID) [PMID 32877691]; MRPS14 (IntAct/BioGRID) [PMID 29128334]; MRPS17 (IntAct/BioGRID) [PMID 29128334]; MRPS26 (BioGRID) [PMID 32877691]; MRRF (BioGRID) [PMID 32877691]; MTA1 (IntAct/BioGRID) [PMID 29128334].
DLST interacts with MTA2 (IntAct/BioGRID) [PMID 29128334]; MTERF3 (IntAct/BioGRID) [PMID 28892042, 32877691]; MTERF4 (IntAct) [PMID 28892042]; MTFMT (BioGRID) [PMID 32877691]; MTG1 (BioGRID) [PMID 32877691]; MTG2 (IntAct/BioGRID) [PMID 28892042, 32877691]; MTIF2 (BioGRID) [PMID 32877691]; MTIF3 (BioGRID) [PMID 32877691]; MTNAP1 (BioGRID) [PMID 32877691]; MTRES1 (BioGRID) [PMID 32877691]; MTRF1 (BioGRID) [PMID 32877691]; MTRF1L (BioGRID) [PMID 32877691]; MTRFR (BioGRID) [PMID 32877691]; MYBPHL (IntAct) [PMID 32814053]; MYC (BioGRID) [PMID 29467282]; MYH11 (IntAct/BioGRID) [PMID 29128334]; MYH14 (IntAct/BioGRID) [PMID 29128334]; MYL1 (IntAct/BioGRID) [PMID 29128334]; MYNN (IntAct) [PMID 32814053]; MYO18A (IntAct/BioGRID) [PMID 29128334]; MYO1B (IntAct/BioGRID) [PMID 29128334]; MYO1C (IntAct/BioGRID) [PMID 29128334]; MYO1D (IntAct/BioGRID) [PMID 29128334]; MYO6 (IntAct/BioGRID) [PMID 29128334]; NAA10 (BioGRID) [PMID 35831314].
DLST interacts with NAA15 (BioGRID) [PMID 35831314]; NAP1L1 (IntAct/BioGRID/HPRD) [PMID 16169070, 29128334]; NAPA (IntAct) [PMID 28877994]; NAPG (IntAct) [PMID 28877994]; NCAPD3 (IntAct) [PMID 29028794]; NCF1 (IntAct/BioGRID) [PMID 30833792]; NCOA5 (IntAct/BioGRID) [PMID 29128334]; NDRG1 (IntAct/BioGRID/HPRD) [PMID 17220478]; NDUFAB1 (IntAct) [PMID 28892042]; NEK6 (IntAct) [PMID 32814053]; NFATC2IP (IntAct) [PMID 32814053]; NGB (BioGRID) [PMID 31405213]; NGRN (BioGRID) [PMID 32877691]; NHP2 (IntAct/BioGRID) [PMID 29128334]; NLN (IntAct/BioGRID) [PMID 29128334]; NLRP3 (IntAct) [PMID 32814053]; NLRP7 (BioGRID) [PMID 33838681]; NOA1 (IntAct) [PMID 28892042]; NOC3L (IntAct/BioGRID) [PMID 29128334]; NOP10 (IntAct/BioGRID) [PMID 29128334]; NOP56 (IntAct/BioGRID) [PMID 29128334]; NOP58 (IntAct/BioGRID) [PMID 29128334]; NR3C1 (BioGRID) [PMID 28611094, 31182584]; NSUN4 (IntAct) [PMID 28892042]; NTPCR (IntAct/BioGRID) [PMID 29128334].
DLST interacts with NUMA1 (BioGRID) [PMID 35831314]; NUP93 (IntAct/BioGRID) [PMID 29128334]; NUPR1 (BioGRID) [PMID 32780723]; NXPE1 (IntAct) [PMID 32814053]; OAT (IntAct/BioGRID) [PMID 29128334]; OGA (BioGRID) [PMID 35831314]; OGDH (IntAct/BioGRID/HPRD) [PMID 9727038, 22939629, 26344197, 28892042, 35831314]; OGDHL (BioGRID) [PMID 33961781]; OGT (BioGRID) [PMID 32994395]; OTC (BioGRID) [PMID 32877691]; PABIR3 (IntAct) [PMID 32814053]; PABPC1 (IntAct/BioGRID) [PMID 29128334]; PAGE4 (BioGRID) [PMID 32698014]; PAICS (IntAct/BioGRID) [PMID 29128334]; PAK4 (IntAct/BioGRID/HPRD) [PMID 16169070]; PARN (BioGRID) [PMID 35831314]; PCMT1 (IntAct/BioGRID) [PMID 29128334]; PDCD6IP (IntAct/BioGRID) [PMID 29128334]; PDHA1 (IntAct/BioGRID) [PMID 28892042, 34079125, 35831314]; PDHB (IntAct/BioGRID) [PMID 28892042, 29128334]; PDIA3 (IntAct/BioGRID) [PMID 29128334]; PDIA6 (IntAct/BioGRID) [PMID 29128334]; PDK1 (IntAct/BioGRID) [PMID 28892042, 29568061]; PDK2 (IntAct) [PMID 28892042]; PDK3 (IntAct) [PMID 28892042].
DLST interacts with PEBP1 (IntAct/BioGRID) [PMID 31980649]; PFN1 (IntAct/BioGRID) [PMID 29128334]; PFN2 (IntAct/BioGRID/HPRD) [PMID 16169070]; PGAM1 (IntAct/BioGRID) [PMID 29128334]; PHB1 (BioGRID) [PMID 27025967]; PHGDH (IntAct) [PMID 28877994]; PHRF1 (IntAct/BioGRID) [PMID 29128334]; PIAS4 (IntAct) [PMID 32814053]; PICALM (IntAct/BioGRID) [PMID 29128334]; PLEC (IntAct/BioGRID) [PMID 29128334]; PLEKHA7 (IntAct) [PMID 28877994]; PLRG1 (IntAct/BioGRID) [PMID 29128334]; PMPCA (BioGRID) [PMID 32877691]; PMPCB (BioGRID) [PMID 32877691]; PNN (IntAct/BioGRID) [PMID 29128334]; POC1A (IntAct) [PMID 32814053]; POC5 (IntAct) [PMID 35709258]; POLRMT (IntAct) [PMID 28892042]; POTEKP (IntAct) [PMID 29128334]; PPEF1 (IntAct) [PMID 32814053]; PPIA (IntAct/BioGRID) [PMID 29128334]; PPIAL4A (IntAct/BioGRID) [PMID 29128334]; PPP2R1A (IntAct/BioGRID) [PMID 29128334]; PPP3CA (BioGRID) [PMID 35831314]; PRAM1 (IntAct) [PMID 32814053].
DLST interacts with PRDX3 (IntAct/BioGRID) [PMID 29128334]; PRKDC (BioGRID) [PMID 35831314]; PRKN (BioGRID) [PMID 35256949, 35509820]; PRMT1 (BioGRID) [PMID 34728620]; PRNP (IntAct/BioGRID) [PMID 29791485, 36543142]; PRPF19 (IntAct/BioGRID) [PMID 29128334]; PRPF38A (IntAct/BioGRID) [PMID 29128334]; PRPF6 (IntAct/BioGRID) [PMID 29128334]; PRPH (IntAct/BioGRID) [PMID 29128334]; PRTN3 (IntAct) [PMID 17174955]; PSAT1 (IntAct) [PMID 32814053]; PSMC1 (IntAct/BioGRID) [PMID 29128334]; PSMC4 (IntAct/BioGRID) [PMID 29128334, 32814053]; PSMD2 (IntAct) [PMID 32814053]; PTCD1 (IntAct) [PMID 28892042]; PTPN11 (IntAct) [PMID 35384245]; PYCR2 (IntAct/BioGRID) [PMID 29128334]; PYGO1 (IntAct) [PMID 32814053]; RAB11FIP2 (BioGRID) [PMID 30471866]; RAB1A (IntAct/BioGRID) [PMID 29128334]; RAB1B (IntAct/BioGRID) [PMID 29128334]; RAB31 (IntAct) [PMID 32814053]; RAB3C (IntAct) [PMID 32814053]; RAB5A (IntAct/BioGRID) [PMID 29128334]; RAB5C (IntAct/BioGRID) [PMID 29128334].
DLST interacts with RAB7A (IntAct/BioGRID) [PMID 29128334]; RABL6 (IntAct/BioGRID) [PMID 29128334]; RAD50 (IntAct/BioGRID) [PMID 29128334]; RAF1 (BioGRID) [PMID 36244648]; RALYL (IntAct/BioGRID) [PMID 29128334]; RANBP1 (IntAct/BioGRID) [PMID 29128334]; RANGAP1 (IntAct/BioGRID) [PMID 29128334]; RAP1A (IntAct/BioGRID) [PMID 29128334]; RAP1B (IntAct) [PMID 32814053]; RASSF2 (IntAct) [PMID 32814053]; RBM17 (IntAct) [PMID 32814053]; RBM39 (BioGRID) [PMID 28302793]; RBM4 (IntAct/BioGRID) [PMID 29128334]; RBM5 (IntAct) [PMID 32814053]; RBM8A (IntAct/BioGRID) [PMID 29128334]; RBMXL2 (IntAct/BioGRID) [PMID 29128334]; RECQL4 (BioGRID) [PMID 29229926]; RELA (BioGRID) [PMID 35831314]; RHOA (IntAct/BioGRID) [PMID 29128334]; RHOG (BioGRID) [PMID 31871319]; RIT1 (IntAct/BioGRID) [PMID 30021884]; RMND1 (BioGRID) [PMID 32877691]; RNPS1 (IntAct/BioGRID) [PMID 29128334]; RPA2 (BioGRID) [PMID 35831314]; RPL30 (IntAct/BioGRID) [PMID 29128334].
DLST interacts with RPN1 (IntAct/BioGRID) [PMID 28877994, 29128334]; RPN2 (IntAct/BioGRID) [PMID 29128334]; RPRD1B (IntAct) [PMID 28877994]; RPSA (IntAct) [PMID 28877994]; RPUSD3 (BioGRID) [PMID 32877691]; RPUSD4 (BioGRID) [PMID 32877691]; RRBP1 (IntAct/BioGRID) [PMID 28877994, 29128334]; RSPRY1 (IntAct) [PMID 28877994]; RUSC2 (IntAct/BioGRID/HPRD) [PMID 16169070]; SAFB (IntAct/BioGRID) [PMID 28877994, 29128334]; SAP18 (IntAct/BioGRID) [PMID 29128334]; SCARB2 (IntAct) [PMID 17174955]; SCFD1 (IntAct/BioGRID) [PMID 16169070]; SDC4 (IntAct) [PMID 28877994]; SEC13 (IntAct) [PMID 28877994]; SEC23A (IntAct) [PMID 28877994]; SEC23B (IntAct) [PMID 28877994]; SEC23IP (BioGRID) [PMID 35831314]; SEC24C (IntAct) [PMID 28877994]; SEH1L (IntAct) [PMID 28877994]; SEMA7A (IntAct) [PMID 28877994]; SEPHS1 (IntAct) [PMID 28877994]; SEPTIN2 (IntAct) [PMID 28877994]; SEPTIN7 (IntAct) [PMID 28877994]; SERPINH1 (IntAct/BioGRID) [PMID 28877994, 29128334].
DLST interacts with SET (IntAct) [PMID 28877994]; SETD1A (IntAct) [PMID 28877994]; SF1 (IntAct) [PMID 28877994]; SF3B6 (IntAct/BioGRID) [PMID 29128334]; SFPQ (IntAct) [PMID 28877994]; SFSWAP (IntAct/BioGRID) [PMID 29128334]; SFXN1 (IntAct/BioGRID) [PMID 29128334, 29568061]; SFXN3 (IntAct/BioGRID) [PMID 29128334]; SGF29 (IntAct) [PMID 28877994]; SGTA (IntAct) [PMID 28877994]; SH3GL1 (IntAct) [PMID 28877994]; SH3KBP1 (IntAct) [PMID 28877994]; SHKBP1 (IntAct) [PMID 28877994]; SIAH2 (BioGRID) [PMID 15466852, 30771432]; SIPA1L3 (IntAct) [PMID 28877994]; SIRT4 (IntAct) [PMID 25525879]; SLBP (IntAct) [PMID 28877994]; SLC25A11 (IntAct) [PMID 32814053]; SLC25A12 (BioGRID) [PMID 32877691]; SLC25A13 (IntAct/BioGRID) [PMID 29128334]; SLC25A5 (IntAct/BioGRID) [PMID 17174955, 29128334]; SLC25A51 (BioGRID) [PMID 32877691]; SLC25A6 (IntAct/BioGRID) [PMID 17174955, 29128334]; SLIRP (IntAct/BioGRID) [PMID 28892042, 32877691]; SMARCA5 (IntAct/BioGRID) [PMID 29128334].
DLST interacts with SMARCB1 (IntAct/BioGRID) [PMID 29128334]; SMN1 (IntAct) [PMID 28877994]; SMN2 (IntAct) [PMID 28877994]; SMS (BioGRID) [PMID 35831314]; SMTN (IntAct) [PMID 28877994]; SND1 (IntAct/BioGRID) [PMID 29128334]; SNRNP70 (IntAct) [PMID 28877994]; SNRPGP15 (IntAct) [PMID 29128334]; SNU13 (IntAct/BioGRID) [PMID 29128334]; SNW1 (IntAct) [PMID 28877994]; SNX9 (IntAct) [PMID 28877994]; SORBS1 (IntAct) [PMID 28877994]; SORBS2 (IntAct) [PMID 28877994]; SOX2 (BioGRID) [PMID 34732716]; SP6 (IntAct) [PMID 32814053]; SPATA17 (IntAct) [PMID 32814053]; SPINT1 (IntAct) [PMID 28877994]; SPRED2 (IntAct) [PMID 32814053]; SPTAN1 (IntAct) [PMID 28877994]; SPTBN1 (IntAct) [PMID 28877994]; SQSTM1 (IntAct/BioGRID) [PMID 28877994, 29128334]; SRC (IntAct) [PMID 28877994]; SRP68 (IntAct/BioGRID) [PMID 29128334]; SRRM2 (IntAct) [PMID 28877994]; SRRT (IntAct) [PMID 28877994].
DLST interacts with SSBP1 (BioGRID) [PMID 32877691]; SSR1 (IntAct) [PMID 28877994]; STOML2 (IntAct/BioGRID) [PMID 26344197, 28877994, 29128334]; STON2 (IntAct) [PMID 28877994]; STS (IntAct) [PMID 17174955]; SUCLA2 (BioGRID) [PMID 26344197]; SURF1 (BioGRID) [PMID 32877691]; TACO1 (BioGRID) [PMID 32877691]; TAF5 (IntAct/BioGRID) [PMID 29128334]; TAF6 (BioGRID) [PMID 35831314]; TAFAZZIN (IntAct) [PMID 32814053]; TAGLN2 (IntAct/BioGRID) [PMID 29128334]; TAP1 (IntAct/BioGRID) [PMID 29128334]; TAX1BP1 (IntAct/BioGRID) [PMID 29128334]; TBRG4 (BioGRID) [PMID 32877691]; TDO2 (IntAct) [PMID 32814053]; TECR (IntAct/BioGRID) [PMID 29128334]; TEFM (BioGRID) [PMID 32877691]; TENT5C (BioGRID) [PMID 32963011]; TFAM (BioGRID) [PMID 32877691]; TFB1M (IntAct) [PMID 28892042]; THAP7 (IntAct) [PMID 32814053]; THBS3 (IntAct) [PMID 32814053]; THOC1 (IntAct/BioGRID) [PMID 29128334]; THRAP3 (IntAct/BioGRID) [PMID 29128334].
DLST interacts with TIMM29 (BioGRID) [PMID 32877691]; TJP1 (IntAct/BioGRID) [PMID 29128334]; TMEM70 (BioGRID) [PMID 32877691]; TMPO (IntAct/BioGRID) [PMID 29128334]; TMX3 (IntAct) [PMID 32814053]; TNIP2 (BioGRID) [PMID 27609421]; TNMD (IntAct) [PMID 32814053]; TNRC6C (IntAct/BioGRID) [PMID 29128334]; TOMM22 (IntAct/BioGRID) [PMID 29128334]; TOP1 (IntAct/BioGRID) [PMID 29128334]; TOP2A (IntAct/BioGRID) [PMID 29128334]; TOP2B (IntAct/BioGRID) [PMID 29128334]; TOP3B (BioGRID) [PMID 34709727]; TOPORS (HPRD) [PMID 16169070]; TP53 (IntAct/BioGRID) [PMID 29128334]; TPGS2 (IntAct) [PMID 32814053]; TPI1 (IntAct/BioGRID) [PMID 29128334]; TPM1 (IntAct/BioGRID) [PMID 29128334]; TPM4 (IntAct/BioGRID) [PMID 29128334]; TPP1 (IntAct) [PMID 17174955]; TPX2 (IntAct) [PMID 32814053]; TRAP1 (IntAct/BioGRID) [PMID 29128334]; TRIM28 (IntAct/BioGRID) [PMID 29128334]; TRIM67 (BioGRID) [PMID 36215168]; TRMT61B (IntAct/BioGRID) [PMID 29568061].
DLST interacts with TRNAU1AP (IntAct) [PMID 32814053]; TRUB2 (BioGRID) [PMID 32877691]; TSFM (IntAct/BioGRID) [PMID 29128334, 32877691]; TTBK1 (IntAct/BioGRID) [PMID 29128334]; TUBB (IntAct) [PMID 32814053]; TUBB2A (IntAct) [PMID 16169070]; TUBB4B (BioGRID/HPRD) [PMID 16169070]; TUFM (BioGRID) [PMID 32877691]; U2AF1 (IntAct) [PMID 32814053]; UBA1 (IntAct/BioGRID) [PMID 29128334]; UBA6 (BioGRID) [PMID 35831314]; UBC (BioGRID) [PMID 16196087]; UBE4B (BioGRID) [PMID 35831314]; UCHL1 (IntAct/BioGRID) [PMID 29128334]; UIMC1 (IntAct/BioGRID) [PMID 19615732]; UMPS (IntAct/HPRD) [PMID 16169070]; UQCRC2 (IntAct/BioGRID) [PMID 29128334]; USP12 (IntAct) [PMID 32814053]; USP13 (IntAct/BioGRID) [PMID 19615732]; USP7 (BioGRID) [PMID 36243803]; VDAC1 (IntAct) [PMID 17174955]; VDAC2 (IntAct/BioGRID) [PMID 29128334]; VIRMA (BioGRID) [PMID 29507755]; VWA8 (BioGRID) [PMID 32877691]; WDR5 (BioGRID) [PMID 33022573].
DLST interacts with WEE2-AS1 (BioGRID) [PMID 36168628]; XRCC6 (IntAct/BioGRID) [PMID 29128334]; YARS2 (IntAct) [PMID 28892042]; YBX1 (IntAct) [PMID 28892042]; YTHDC1 (IntAct/BioGRID) [PMID 29128334]; YWHAE (IntAct/BioGRID) [PMID 29128334]; YWHAG (IntAct/BioGRID) [PMID 29128334]; YWHAQ (IntAct/BioGRID) [PMID 29128334]; YWHAZ (IntAct/BioGRID) [PMID 29128334]; ZBTB16 (IntAct/BioGRID/HPRD) [PMID 16169070]; ZBTB18 (IntAct) [PMID 35800763]; ZDHHC5 (IntAct) [PMID 31402609]; ZFP36L2 (BioGRID) [PMID 29449217]; ZHX1 (IntAct/BioGRID) [PMID 16169070]; ZHX1-C8orf76 (IntAct) [PMID 32814053]; ZNF512 (IntAct/BioGRID) [PMID 29128334]; ZRANB1 (BioGRID) [PMID 35944360].
DLST is in a complex with DLD (CORUM) [PMID 29211711]; KAT2A (CORUM) [PMID 29211711]; OGDH (CORUM) [PMID 29211711].